mesonephros
Mus musculus, Alliance of Genome Resources curated wild-type expression

Identifier: EMAPA:16744
Parent terms: part of genitourinary system; part of reproductive system; part of aorta-gonad-mesonephros
Child terms with annotated genes: mesonephros mesenchyme (183); mesonephric tubule (253); nephric duct, mesonephric portion (270); mesonephros of female (386); mesonephros of male (436)
Aspect: anatomical structure
Further genes annotated only to more specific terms: 319

Genes expressed here (589):
- Wnt4: (TS19, RT-PCR) PMID:30067986; (TS19, RT-PCR) PMID:21654186; 2 more
- Gstm7: (TS23, RNA in situ) PMID:21267068
- Tmprss2 (transmembrane protease, serine 2): (TS17, RNA in situ) PMID:12466854
- Tmem45a: (TS17, RNA in situ)
- Hoxc6: (TS20, RNA in situ)
- Rbck1: (TS21, RT-PCR) PMID:20956555
- Rrp1: (TS17, RNA in situ) PMID:12466854
- Gemin2: (TS17, RT-PCR) PMID:19998061; (TS20, RT-PCR) PMID:19998061; 1 more
- Wnt2b: (TS21, RNA in situ) PMID:11507767
- Cst9: (TS20, RT-PCR) PMID:22496664
- Gart: (TS17, RNA in situ) PMID:12466854
- Irx3: (TS19, RT-PCR) PMID:21654186
- Aff3: (TS17, RNA in situ)
- Itih5: (TS17, RNA in situ)
- Sod1: (TS17, RNA in situ) PMID:12466854
- Osr1: (TS15, knock-in reporter) PMID:16790474
- Paics: (TS17, RNA in situ)
- Mfge8 (milk fat globule EGF and factor V/VIII domain containing): (TS21, RNA in situ) PMID:10960788; (TS16, RNA in situ) PMID:10960788; 1 more
- Ptgds: (TS20, RT-PCR) PMID:22496664
- Dzip1: (TS17, RNA in situ)
- Defb19: (TS20, RT-PCR) PMID:22496664
- Hdgfl3: (TS17, RNA in situ)
- F3: (TS15, immunohistochemistry) PMID:8686734
- Hsf2bp: (TS17, RNA in situ) PMID:12466854
- Mrpl39: (TS17, RNA in situ) PMID:12466854
- Amigo2: (TS17, RNA in situ) PMID:18848646
- Ddx3y: (TS17, RT-PCR) PMID:16728723; (TS19, RT-PCR) PMID:16728723
- Kitl (kit ligand): (TS17, RNA in situ); (TS15, RNA in situ) PMID:7536655; 3 more
- Gopc: (TS17, RNA in situ)
- Ptk2: (TS17, RNA in situ) PMID:20737507; (TS19, RNA in situ) PMID:20737507
- Uqcrh: (TS23, RNA in situ) PMID:21267068
- Gli1: (TS17, RNA in situ); (TS17, RNA in situ) PMID:25224227; 2 more
- U2af1: (TS17, RNA in situ) PMID:12466854
- Nedd4l (neural precursor cell expressed, developmentally down-regulated gene 4-like): (TS23, RNA in situ) PMID:21267068
- Ifnar1 (interferon (alpha and beta) receptor 1): (TS17, RNA in situ) PMID:12466854
- 4933409K07Rik: (TS17, RNA in situ)
- Bicc1: (TS16, RNA in situ) PMID:11231089
- Ube2g2: (TS17, RNA in situ) PMID:12466854
- Mcm3ap: (TS17, RNA in situ) PMID:12466854
- Keg1: (TS23, RNA in situ) PMID:21267068
- Nipsnap3b: (TS17, RNA in situ)
- Scpep1: (TS23, immunohistochemistry) PMID:16461364; (TS20, immunohistochemistry) PMID:16461364
- Cbr1: (TS17, RNA in situ) PMID:12466854
- Ywhaq: (TS17, RT-PCR) PMID:19998061; (TS17, RNA in situ); 2 more
- Ltn1: (TS17, RNA in situ) PMID:12466854
- Gdnf: (TS19, RT-PCR) PMID:19864314; (TS17, RNA in situ) PMID:8854889
- Smim11: (TS17, RNA in situ) PMID:12466854
- Ate1: (TS15, knock-in reporter) PMID:12098698
- Tnc: (TS17, RT-PCR) PMID:19998061; (TS19, RT-PCR) PMID:19998061; 1 more
- Mecom: (TS15, knock-in reporter) PMID:34407416; (TS15, RNA in situ) PMID:9256345; 1 more
- Rbm11: (TS17, RNA in situ) PMID:12466854
- Fgfr2: (TS18, RT-PCR) PMID:15533830; (TS17, RNA in situ) PMID:1667382
- H19: (TS17, RNA in situ)
- Sostdc1: (TS20, RT-PCR) PMID:22496664; (TS18, RT-PCR) PMID:15533830
- Tshz3: (TS17, RNA in situ)
- Eno1: (TS17, RNA in situ)
- Fbp1: (TS17, RNA in situ)
- Mmp11: (TS19, RT-PCR) PMID:12815621
- Map3k1: (TS23, RNA in situ) PMID:21267068
- Ptn: (TS17, RNA in situ)
- Igsf5: (TS17, RNA in situ) PMID:12466854
- Atp11a: (TS23, RNA in situ) PMID:21267068
- Grhl1: (TS17, RNA in situ)
- Col8a2: (TS17, RNA in situ)
- Cdo1: (TS22, RNA in situ) PMID:26119969
- Mest: (TS17, RT-PCR) PMID:19998061; (TS20, RT-PCR) PMID:19998061; 1 more
- Gata2: (TS19, RNA in situ) PMID:11804789; (TS20, immunohistochemistry) PMID:41405861; 5 more
- Actc1: (TS17, RNA in situ)
- S1pr3: (TS17, RNA in situ)
- Thy1: (TS23, RNA in situ) PMID:21267068
- Gli2: (TS17, RNA in situ); (TS19, RNA in situ) PMID:19842175; 1 more
- Kit: (TS18, RT-PCR) PMID:9058795; (TS19, RT-PCR) PMID:9058795; 1 more
- Tgfb2: (TS17, RNA in situ)
- Vim (vimentin): (TS17, RT-PCR) PMID:19998061; (TS19, RT-PCR) PMID:19998061; 1 more
- Pid1: (TS17, RNA in situ)
- Mfap3: (TS17, RNA in situ)
- Sae1: (TS17, RNA in situ)
- Hoxa4: (TS20, RNA in situ) PMID:2576400; (TS20, RNA in situ)
- Epcip (exosomal polycystin 1 interacting protein): (TS17, RNA in situ) PMID:12466854
- Hsd3b1 (hydroxy-delta-5-steroid dehydrogenase, 3 beta- and steroid delta-isomerase 1): (TS21, RT-PCR) PMID:9303351; (TS20, RT-PCR) PMID:9303351; 3 more
- Krtap12-1 (keratin associated protein 12-1): (TS17, RNA in situ) PMID:12466854
- Lama1: (TS17, immunohistochemistry) PMID:17676646; (TS23, RNA in situ) PMID:21267068; 1 more
- Wnt5a: (TS18, RT-PCR) PMID:15533830; (TS19, RNA in situ) PMID:25412793
- Bmal2: (TS17, RNA in situ)
- Bgn: (TS17, RNA in situ)
- Fam53a: (TS17, RNA in situ)
- Mmp14 (matrix metallopeptidase 14 (membrane-inserted)): (TS19, RT-PCR) PMID:12815621
- Tspear: (TS17, RNA in situ) PMID:12466854
- Slc35b4: (TS23, RNA in situ) PMID:21267068
- Gpd1: (TS17, RNA in situ)
- Ctnnb1 (catenin beta 1): (TS19, immunohistochemistry) PMID:17654715
- Agpat3 (1-acylglycerol-3-phosphate O-acyltransferase 3): (TS17, RNA in situ) PMID:12466854
- Aoc1: (TS23, RNA in situ) PMID:21267068
- Nedd9: (TS20, RNA in situ) PMID:18282814; (TS20, immunohistochemistry) PMID:18282814
- H2-T10: (TS23, RNA in situ) PMID:21267068
- Bach1: (TS17, RNA in situ) PMID:12466854
- Pigp: (TS17, RNA in situ) PMID:12466854
- Sgpl1: (TS23, RNA in situ) PMID:21267068
- Serping1: (TS17, RNA in situ)
- Ide: (TS17, RNA in situ)
- Notum: (TS23, RNA in situ) PMID:21267068
- Loxl1: (TS17, RNA in situ)
- St8sia2: (TS18, RNA in situ) PMID:9499389
- Kcnj15: (TS17, RNA in situ) PMID:12466854
- Cdkn1c: (TS20, RNA in situ) PMID:15888726
- Urb1: (TS17, RNA in situ) PMID:12466854
- Gtf2f1: (TS17, RNA in situ)
- Runx1: (TS17, RNA in situ) PMID:12466854
- Plet1 (placenta expressed transcript 1): (TS19, RNA in situ) PMID:18195351; (TS15, RNA in situ) PMID:18195351; 3 more
- Adgra3: (TS17, RNA in situ) PMID:18848646
- Rwdd2b: (TS17, RNA in situ) PMID:12466854
- Memo1: (TS17, RNA in situ) PMID:12466854
- Umodl1: (TS17, RNA in situ) PMID:12466854
- Pax2: (TS19, RNA in situ) PMID:1977574; (TS18, RNA in situ) PMID:12729564; 4 more
- Ctbp1: (TS17, RNA in situ)
- Col23a1: (TS17, RNA in situ)
- Btg3: (TS17, RNA in situ) PMID:12466854
- Nfia: (TS17, RNA in situ)
- Lrrc3: (TS17, RNA in situ) PMID:12466854
- Jam2: (TS17, RNA in situ) PMID:12466854
- Tff1: (TS17, RNA in situ) PMID:12466854
- Eya1: (TS21, RT-PCR) PMID:20956555
- Bmp4: (TS17, RNA in situ)
- Uncx: (TS16, RNA in situ) PMID:9286595; (TS15, RNA in situ) PMID:9286595
- Col14a1: (TS17, RNA in situ)
- Usp25: (TS17, RNA in situ) PMID:12466854
- Tbx3: (TS20, RNA in situ) PMID:8853987
- Cldn6: (TS20, RNA in situ) PMID:15339983; (TS17, RNA in situ) PMID:18213590; 1 more
- Lpar3: (TS19, RNA in situ) PMID:18924241
- Limk1: (TS17, immunohistochemistry) PMID:21167960
- Smoc1: (TS19, RT-PCR) PMID:19842175; (TS17, RT-PCR) PMID:19842175
- Adamts1 (ADAM metallopeptidase with thrombospondin type 1 motif 1): (TS17, RNA in situ) PMID:12466854
- Cbln1: (TS18, RT-PCR) PMID:15533830
- Havcr2: (TS20, RT-PCR) PMID:24316337
- Gadd45g: (TS20, RT-PCR) PMID:23516551; (TS18, RT-PCR) PMID:23516551; 2 more
- Itgb2: (TS17, RNA in situ) PMID:12466854
- Vasn: (TS20, knock-in reporter) PMID:22426063
- Dyrk1a: (TS17, RNA in situ) PMID:12466854
- Samsn1: (TS17, RNA in situ) PMID:12466854
- Pknox1: (TS17, RNA in situ) PMID:12466854
- Wnt6: (TS19, RNA in situ) PMID:27122540; (TS19, RNA in situ) PMID:18364260
- Kcne1: (TS17, RNA in situ) PMID:12466854
- Zbtb16 (zinc finger and BTB domain containing 16): (TS15, immunohistochemistry) PMID:8541544; (TS17, RNA in situ) PMID:8541544; 1 more
- Tfap2a: (TS19, RNA in situ) PMID:1989904; (TS15, RNA in situ) PMID:1989904
- Sox9: (TS20, immunohistochemistry) PMID:35317954; (TS18, RT-PCR) PMID:15533830; 12 more
- Havcr1: (TS20, RT-PCR) PMID:24316337
- Dclk1: (TS19, RT-PCR) PMID:19864314
- Spred2: (TS15, knock-in reporter) PMID:20882678; (TS19, knock-in reporter) PMID:20882678
- Hoxc9: (TS19, RT-PCR) PMID:19998061; (TS24, RT-PCR) PMID:19998061; 2 more
- Cbln4: (TS20, RT-PCR) PMID:22496664; (TS17, RNA in situ); 1 more
- Mycn: (TS15, immunohistochemistry)
- Ywhae: (TS15, RNA in situ) PMID:7750640
- Rad23b: (TS17, RNA in situ)
- Gas1: (TS22, RNA in situ) PMID:11356029
- Apod: (TS19, RNA in situ) PMID:11744388
- Sycp1: (TS22, immunohistochemistry) PMID:14561636
- Ctc1: (TS17, RNA in situ)
- Lss: (TS17, RNA in situ) PMID:12466854
- Aard: (TS20, RT-PCR) PMID:22496664; (TS17, RT-PCR) PMID:17486547; 2 more
- Tmprss3: (TS17, RNA in situ) PMID:12466854
- Hoxa5: (TS20, RNA in situ)
- Eva1c: (TS17, RNA in situ) PMID:12466854
- Arnt: (TS17, immunohistochemistry) PMID:11074397
- Ddx4: (TS21, RT-PCR) PMID:19098141
- Zeb1: (TS19, knock-in reporter) PMID:16598713
- Pax8: (TS24, immunohistochemistry) PMID:32852840; (TS23, RNA in situ) PMID:21267068
- Cryzl1: (TS17, RNA in situ) PMID:12466854
- Mmrn1: (TS17, RNA in situ)
- Emilin3: (TS22, RNA in situ) PMID:22334695
- Ccdc91: (TS17, RNA in situ)
- Trappc10 (trafficking protein particle complex 10): (TS17, RNA in situ) PMID:12466854
- Paxbp1: (TS17, RNA in situ) PMID:12466854
- Gpc3: (TS19, RNA in situ) PMID:11044607; (TS17, RNA in situ); 1 more
- Zfpm2: (TS18, RT-PCR) PMID:15533830
- Nr4a2: (TS20, immunohistochemistry) PMID:18282814
- Muc16: (TS24, RNA in situ) PMID:18637025
- Zfp354c: (TS17, RNA in situ)
- H2ax: (TS22, immunohistochemistry) PMID:14561636
- Cited4: (TS21, RNA in situ) PMID:12504852
- Cdh2: (TS15, immunohistochemistry) PMID:32020708
- Gng2: (TS17, RNA in situ)
- BC002059: (TS23, RNA in situ) PMID:21267068
- Sumo3: (TS17, RNA in situ) PMID:12466854
- Sall1: (TS15, RNA in situ) PMID:11404093; (TS15, RNA in situ) PMID:14613977; 1 more
- Krt8: (TS17, RNA in situ) PMID:9810706; (TS17, immunohistochemistry) PMID:9810706
- Lix1l: (TS17, RNA in situ)
- Rarb: (TS17, RNA in situ) PMID:1966045
- Nr5a1: (TS23, immunohistochemistry) PMID:32020708; (TS17, immunohistochemistry) PMID:32020708; 9 more
- Sall2: (TS17, RNA in situ) PMID:18818376; (TS15, RNA in situ) PMID:18818376
- Slc5a3: (TS17, RNA in situ) PMID:12466854
- Ntrk3: (TS17, RNA in situ) PMID:18848646
- Ddr2: (TS17, RNA in situ)
- Nid2: (TS17, RNA in situ)
- Col3a1: (TS19, RNA in situ) PMID:11044607; (TS17, RNA in situ)
- Cxadr: (TS17, RNA in situ) PMID:12466854
- Slc7a8: (TS23, RNA in situ) PMID:21267068
- St8sia4 (ST8 alpha-N-acetyl-neuraminide alpha-2,8-sialyltransferase 4): (TS18, RNA in situ) PMID:9499389
- C2cd2: (TS17, RNA in situ) PMID:12466854
- Clu: (TS17, RNA in situ)
- Col5a2: (TS17, RNA in situ)
- Col4a3: (TS17, RNA in situ)
- Dscam: (TS17, RNA in situ) PMID:12466854
- Reck: (TS17, RNA in situ)
- Col9a3: (TS18, RT-PCR) PMID:15533830
- Pgap6: (TS23, RNA in situ) PMID:21267068
- Fmn1: (TS20, RNase protection) PMID:7517224
- B3galt5 (UDP-Gal:betaGlcNAc beta 1,3-galactosyltransferase, polypeptide 5): (TS17, RNA in situ) PMID:12466854
- Sim2: (TS17, RT-PCR) PMID:19998061; (TS20, RT-PCR) PMID:19998061; 1 more
- Pamr1: (TS23, RNA in situ) PMID:21267068
- Rdh10: (TS17, RNA in situ) PMID:17473173
- Melk: (TS23, RNA in situ) PMID:21267068
- Smoc2: (TS19, RT-PCR) PMID:19842175; (TS19, RNA in situ) PMID:19842175; 1 more
- Met: (TS19, RNA in situ) PMID:10588883; (TS21, northern) PMID:10588883
- Hey2: (TS17, RNA in situ)
- Gulp1: (TS17, RNA in situ)
- Lrfn3: (TS17, RNA in situ) PMID:18848646
- Ret: (TS17, RNA in situ) PMID:9165114; (TS17, RNA in situ) PMID:8221886; 2 more
- Six2: (TS19, RNA in situ) PMID:7720577; (TS17, RNA in situ) PMID:7720577
- Ror2: (TS19, RNA in situ) PMID:24753105
- Pcsk9: (TS17, RNA in situ)
- Sema5a: (TS17, RNA in situ)
- Atp5po (ATP synthase peripheral stalk subunit OSCP): (TS17, RNA in situ) PMID:12466854
- Unc5cl: (TS17, RNA in situ)
- Mro: (TS20, RT-PCR) PMID:22496664; (TS18, RT-PCR) PMID:15533830
- Rrp1b: (TS17, RNA in situ) PMID:12466854
- Kdr: (TS20, RNA in situ) PMID:8423988; (TS18, knock-in reporter) PMID:20848132; 3 more
- Canx (calnexin): (TS17, RNA in situ)
- Hemk2 (HemK methyltransferase 2, ETF1 glutamine and histone H4 lysine): (TS17, RNA in situ) PMID:12466854
- Ntrk2: (TS19, RNA in situ) PMID:8223273
- Slc19a1: (TS17, RNA in situ) PMID:12466854
- Hnf1b: (TS23, RNA in situ) PMID:21267068
- Acox3: (TS17, RNA in situ)
- Myo15b: (TS17, RNA in situ)
- Ifnar2: (TS17, RNA in situ) PMID:12466854
- Cox16: (TS17, RNA in situ)
- Mx2: (TS17, RNA in situ) PMID:12466854
- Dhh: (TS19, RT-PCR) PMID:21654186; (TS20, RT-PCR) PMID:22496664
- Dkk1: (TS17, RNA in situ) PMID:20144607; (TS17, RNA in situ)
- Xist: (TS19, RT-PCR) PMID:9074937
- Col4a6: (TS23, RNA in situ) PMID:21267068
- Psmc2: (TS17, RNA in situ)
- Rala: (TS24, RNA in situ) PMID:11025226; (TS22, RNA in situ) PMID:11025226; 1 more
- Col6a2: (TS17, RNA in situ) PMID:12466854
- Dpp4: (TS23, RNA in situ) PMID:21267068
- Ccne2: (TS17, RNA in situ)
- Cldn8: (TS17, RNA in situ) PMID:12466854
- Dach2: (TS23, RNA in situ) PMID:21267068
- Vcan: (TS17, RT-PCR) PMID:19998061; (TS19, RT-PCR) PMID:19998061; 2 more
- Hoxb8: (TS16, RT-PCR) PMID:29973370; (TS19, RT-PCR) PMID:29973370
- Tal1: (TS19, RT-PCR) PMID:22401818
- Mgp: (TS17, RNA in situ)
- Gnb4: (TS17, RNA in situ)
- Lamb1: (TS17, RNA in situ)
- Pdgfra: (TS17, RNA in situ); (TS18, RT-PCR) PMID:15533830
- Tcf21: (TS18, RT-PCR) PMID:15533830; (TS23, RNA in situ) PMID:11287187
- Bmp2 (bone morphogenetic protein 2): (TS18, RT-PCR) PMID:15533830; (TS19, RT-PCR) PMID:21654186; 1 more
- Nrarp: (TS17, RNA in situ) PMID:11783997
- Mtch2: (TS17, RNA in situ)
- Usp16: (TS17, RNA in situ) PMID:12466854
- Cyp26b1: (TS18, RT-PCR) PMID:15533830; (TS19, RT-PCR) PMID:21654186
- Syne2: (TS23, RNA in situ) PMID:21267068
- Aldh1a2: (TS20, RNA in situ) PMID:9106168; (TS17, immunohistochemistry) PMID:21138976
- Mfap4: (TS17, RNA in situ)
- Gria4: (TS17, RNA in situ)
- Dop1b: (TS17, RNA in situ) PMID:12466854
- Ccdc182: (TS17, RT-PCR) PMID:19301398; (TS19, RT-PCR) PMID:19301398
- Hoxd8: (TS17, RNA in situ) PMID:1982431
- Pwp2: (TS17, RNA in situ) PMID:12466854
- Foxc1: (TS17, RNA in situ) PMID:10704385
- Sik1: (TS17, RNA in situ) PMID:12466854
- Cd34: (TS17, RNA in situ)
- Snai1: (TS20, RT-PCR) PMID:19998061; (TS17, RT-PCR) PMID:19998061; 1 more
- Gstm6: (TS21, RT-PCR) PMID:19098141; (TS19, RT-PCR) PMID:19098141; 3 more
- Tgfb1i1: (TS17, RNA in situ)
- Dact1: (TS17, RNA in situ)
- Mmadhc: (TS19, RNA in situ) PMID:21536470
- Hoxb6: (TS15, RNA in situ) PMID:8770553
- Syisl: (TS17, RNA in situ)
- Adh1: (TS20, immunohistochemistry) PMID:9733106; (TS19, immunohistochemistry) PMID:9733106; 3 more
- Wt1: (TS18, RNA in situ) PMID:8382938; (TS18, RT-PCR) PMID:15533830; 18 more
- Ezr: (TS23, RNA in situ) PMID:21267068
- Cyp11a1: (TS19, RT-PCR) PMID:21654186
- Mfap2: (TS17, RNA in situ)
- Dnm3os: (TS17, RNA in situ)
- Gpc6: (TS21, RNA in situ) PMID:10480909
- Gpr183: (TS17, RNA in situ)
- Cnrip1: (TS19, RNA in situ) PMID:11044607
- Cthrc1: (TS17, RNA in situ)
- Cdh1: (TS19, immunohistochemistry) PMID:10395010; (TS24, immunohistochemistry) PMID:10395010
- Ano1: (TS17, RNA in situ)
- Krtap11-1: (TS17, RNA in situ) PMID:12466854
- Rbp1: (TS17, RNA in situ) PMID:1966045
- Dmrtc1b: (TS19, RT-PCR) PMID:16488114
- Map3k7: (TS21, immunohistochemistry) PMID:12711537
- H2-T22: (TS23, RNA in situ) PMID:21267068
- Cdca4: (TS15, RNA in situ) PMID:16546331
- Sry: (TS21, RT-PCR) PMID:9303351; (TS18, RT-PCR) PMID:31530896; 13 more
- Cd24a: (TS20, RT-PCR) PMID:19998061; (TS19, RT-PCR) PMID:19998061; 1 more
- Card10: (TS23, RNA in situ) PMID:21267068
- Fanca (Fanconi anemia, complementation group A): (TS24, RT-PCR) PMID:10951504; (TS19, RT-PCR) PMID:10951504
- Ptch1: (TS21, RNA in situ) PMID:22496664; (TS17, RNA in situ) PMID:25224227
- Itga9 (integrin alpha 9): (TS17, RNA in situ)
- Ddah2: (TS15, RNA in situ) PMID:19757398
- Sprr2d: (TS19, RT-PCR) PMID:19864314; (TS19, RT-PCR) PMID:19301398
- Prl3b1: (TS17, RNA in situ)
- Alx1: (TS17, RNA in situ) PMID:9676189
- Itsn1: (TS17, RNA in situ) PMID:12466854
- Col9a1: (TS17, RNA in situ)
- Igf1: (TS22, RT-PCR) PMID:14568566; (TS21, RT-PCR) PMID:14568566; 4 more
- Scaf4: (TS17, RNA in situ) PMID:12466854
- Ttc3: (TS17, RNA in situ) PMID:12466854
- Mc1r: (TS19, RNA in situ) PMID:29316344
- Csrp1: (TS17, RNA in situ)
- Dag1: (TS15, immunohistochemistry) PMID:17676646; (TS17, immunohistochemistry) PMID:17676646
- Hoxb7: (TS15, RNA in situ) PMID:1983116
- Notch1: (TS15, RNA in situ) PMID:1426644; (TS15, RNA in situ) PMID:17685488; 1 more
- Lfng: (TS22, RNA in situ) PMID:18801836; (TS21, RNA in situ) PMID:18801836
- Sharpin: (TS21, RT-PCR) PMID:20956555
- Col6a1: (TS17, RNA in situ) PMID:12466854
- Ar: (TS23, immunohistochemistry) PMID:17592132; (TS26, immunohistochemistry) PMID:37335379; 3 more
- Tgfbr1: (TS17, RNA in situ)
- Fn1: (TS20, immunohistochemistry) PMID:8937746
- Mrps6: (TS17, RNA in situ) PMID:12466854
- Snai2: (TS19, RT-PCR) PMID:19998061; (TS20, RT-PCR) PMID:19998061; 1 more
- Armcx2: (TS19, RT-PCR) PMID:15759267
- Hoxd4 (homeobox D4): (TS20, RNA in situ) PMID:2576400
- Mc2r (melanocortin 2 receptor): (TS18, RT-PCR) PMID:15533830
- Mmp2: (TS19, RT-PCR) PMID:12815621
- Olfml3: (TS17, RNA in situ)
- Rhoa: (TS17, RNA in situ)
- Hoxc5: (TS20, RNA in situ) PMID:1976088
- Sycp3: (TS22, immunohistochemistry) PMID:14561636
- Fgfr1: (TS17, RNA in situ) PMID:1667382
- D16Ertd472e: (TS17, RNA in situ) PMID:12466854
- Peg10: (TS19, RNA in situ) PMID:11044607
- Lhx9 (LIM homeobox protein 9): (TS18, RT-PCR) PMID:15533830
- Emx2: (TS19, RNA in situ) PMID:9453363; (TS18, RT-PCR) PMID:15533830; 4 more
- 4930563E18Rik: (TS19, RT-PCR) PMID:19864314
- Vnn1: (TS18, RT-PCR) PMID:15533830
- Fgf9: (TS18, RT-PCR) PMID:15533830; (TS19, RT-PCR) PMID:21654186
- Podxl: (TS17, RNA in situ)
- Sim1 (single-minded family bHLH transcription factor 1): (TS17, RNA in situ) PMID:19123137
- Tcn2: (TS17, RNA in situ)
- Brwd1: (TS17, RNA in situ) PMID:12466854
- Pcnt: (TS17, RNA in situ) PMID:12466854; (TS17, RNA in situ)
- Rida (reactive intermediate imine deaminase A homolog): (TS23, RNA in situ) PMID:21267068
- Egr1: (TS17, RNA in situ) PMID:7609158
- Emx1: (TS17, immunohistochemistry) PMID:8843394; (TS19, immunohistochemistry) PMID:8843394
- Atp5pf: (TS17, RNA in situ) PMID:12466854
- Mis18a: (TS17, RNA in situ) PMID:12466854
- Il10rb: (TS17, RNA in situ) PMID:12466854
- Nr2f2: (TS17, RNA in situ); (TS20, RNA in situ) PMID:7708064; 1 more
- Mmp12: (TS19, RT-PCR) PMID:12815621
- Mbtps1: (TS17, RNA in situ)
- Dcn: (TS20, RT-PCR) PMID:19998061; (TS19, RT-PCR) PMID:19998061; 1 more
- Srrd: (TS17, RNA in situ)
- Nampt: (TS17, RNA in situ)
- Hoxb4 (homeobox B4): (TS20, RNA in situ) PMID:2576400
- Cdh16: (TS23, RNA in situ) PMID:21267068
- Rps6ka6: (TS17, RNA in situ)
- Ifngr2: (TS17, RNA in situ) PMID:12466854
- Pttg1ip: (TS17, RNA in situ) PMID:12466854
- Col5a1: (TS17, RNA in situ)
- Usp9x: (TS17, RNA in situ)
- Tmem184a: (TS21, RT-PCR) PMID:17616727; (TS19, RT-PCR) PMID:17616727; 1 more
- Smad1: (TS25, RNA in situ) PMID:9566949
- Pan2: (TS21, immunohistochemistry) PMID:41233206
- Tmem100: (TS17, RNA in situ)
- Krt18 (keratin 18): (TS17, RNA in situ) PMID:9810706; (TS17, immunohistochemistry) PMID:9810706; 1 more
- Cfap410: (TS17, RNA in situ) PMID:12466854
- Mmp9: (TS19, RT-PCR) PMID:12815621
- Rgs5: (TS17, RNA in situ)
- Adamts19: (TS18, RT-PCR) PMID:15533830
- Fst (follistatin): (TS18, RT-PCR) PMID:15533830; (TS19, RT-PCR) PMID:21654186
- Erg: (TS17, RNA in situ) PMID:12466854
- Ddx17: (TS23, RNA in situ) PMID:21267068
- Hlcs: (TS17, RNA in situ) PMID:12466854
- Mkln1: (TS22, RNA in situ) PMID:17049906; (TS20, RNA in situ) PMID:17049906
- Serpine2 (serine (or cysteine) peptidase inhibitor, clade E, member 2): (TS18, RT-PCR) PMID:15533830
- Krt19: (TS17, immunohistochemistry) PMID:9810706; (TS17, RNA in situ) PMID:9810706
- Hoxd9: (TS17, RNA in situ) PMID:2569970; (TS20, RNA in situ) PMID:2569970
- Lsp1: (TS17, RNA in situ) PMID:7706408; (TS24, RNA in situ) PMID:7706408
- Cct8: (TS17, RNA in situ) PMID:12466854
- Wfdc2: (TS17, RNA in situ)
- Cradd: (TS17, knock-in reporter) PMID:15865046
- Gata4: (TS18, RT-PCR) PMID:15533830
- Prdm5: (TS17, RNA in situ)
- Hunk: (TS17, RNA in situ) PMID:12466854
- Pcyox1: (TS17, RNA in situ)
- Gatd3a: (TS17, RNA in situ) PMID:12466854
- Cux1: (TS21, RNA in situ) PMID:8840273
- Fli1: (TS17, RNA in situ) PMID:12466854
- Hoxc8 (homeobox C8): (TS20, RNA in situ); (TS20, RNA in situ) PMID:2904354
- Matn2: (TS17, RNA in situ)
- Timd4: (TS20, RT-PCR) PMID:24316337
- Lamc1: (TS17, RNA in situ)
- Papss2: (TS17, RNA in situ)
- Etv4: (TS15, RNA in situ) PMID:11578874
- Slc39a8: (TS23, RNA in situ) PMID:21267068
- Cpb2: (TS17, RNA in situ)
- Wdr4: (TS17, RNA in situ) PMID:12466854
- Agpat2: (TS21, immunohistochemistry) PMID:41233206
- T: (TS20, RT-PCR) PMID:19998061; (TS17, RT-PCR) PMID:19998061; 1 more
- Rhox9: (TS20, RT-PCR) PMID:10864470; (TS21, RNase protection) PMID:10864470; 4 more
- Ewsr1: (TS20, RT-PCR) PMID:19998061; (TS17, RNA in situ); 2 more
- Map3k7cl: (TS17, RNA in situ) PMID:12466854
- Clca3a1: (TS23, RNA in situ) PMID:21267068
- Tle6: (TS17, RNA in situ)
- Cd248: (TS22, knock-in reporter) PMID:21402174; (TS20, knock-in reporter) PMID:21402174
- Enpep: (TS17, RNA in situ)
- Zeb2: (TS17, RNA in situ)
- Psmg1: (TS17, RNA in situ) PMID:12466854
- Efnb1: (TS17, RNA in situ) PMID:7649373; (TS20, RNA in situ) PMID:7649373
- Emilin1 (elastin microfibril interfacer 1): (TS17, RNA in situ)
- Bace2: (TS17, RNA in situ) PMID:12466854
- Acaa1b: (TS17, RNA in situ)
- Stk10: (TS21, RNA in situ) PMID:8956278
- Ywhab: (TS17, RNA in situ)
- Sox30: (TS21, RT-PCR) PMID:10359848
- Prokr2: (TS18, RT-PCR) PMID:15533830
- Myl9: (TS17, RNA in situ)
- Fyttd1: (TS17, RNA in situ)
- Slit2: (TS20, RNA in situ) PMID:10349621
- Lgals1: (TS17, RNA in situ)
- Napsa: (TS23, RNA in situ) PMID:11575428
- Kremen2: (TS17, RNA in situ) PMID:12421700
- Lims1: (TS17, RNA in situ)
- Etl4 (enhancer trap locus 4): (TS19, knock-in reporter) PMID:16204209
- Anxa11: (TS21, immunohistochemistry) PMID:16127703
- Foxp2: (TS17, RNA in situ)
- Ivns1abp: (TS23, RNA in situ) PMID:21267068
- Timp3: (TS20, western) PMID:12815621; (TS21, western) PMID:12815621; 4 more
- Ripply3: (TS17, RNA in situ) PMID:12466854
- Ddx21: (TS17, RNA in situ)
- Gli3: (TS17, RNA in situ); (TS22, RNA in situ) PMID:8150204
- Stxbp2 (syntaxin binding protein 2): (TS23, RNA in situ) PMID:21267068
- Rhox6: (TS21, RNase protection) PMID:10864470; (TS22, RNase protection) PMID:10864470; 3 more
- Trib2: (TS22, knock-in reporter) PMID:18593568
- Rps5 (ribosomal protein S5): (TS17, RNA in situ) PMID:12466854
- Star: (TS20, RT-PCR) PMID:22496664; (TS18, RT-PCR) PMID:15533830
- Aspn: (TS17, RNA in situ)
- Gja1: (TS17, RNA in situ); (TS15, immunohistochemistry) PMID:1315676; 4 more
- Timp1: (TS21, western) PMID:12815621; (TS22, RT-PCR) PMID:12815621; 4 more
- Epcam: (TS23, RNA in situ) PMID:21267068
- Cd83: (TS17, RNA in situ)
- Kirrel2: (TS17, RNA in situ) PMID:22205279; (TS15, RNA in situ) PMID:22205279
- Col5a3: (TS17, RNA in situ)
- Timp2 (tissue inhibitor of metalloproteinase 2): (TS22, western) PMID:12815621; (TS19, western) PMID:12815621; 4 more
- Zfp748: (TS21, RNA in situ) PMID:18588511; (TS19, RNA in situ) PMID:18588511; 1 more
- Adgra2: (TS17, RNA in situ) PMID:18848646
- App: (TS17, RNA in situ) PMID:12466854
- Pdxk: (TS17, RNA in situ) PMID:12466854
- Tbc1d8: (TS23, RNA in situ) PMID:21267068
- Rspo1 (R-spondin 1): (TS19, RT-PCR) PMID:21654186
- Scd2: (TS20, RT-PCR) PMID:19998061; (TS17, RT-PCR) PMID:19998061; 2 more
- Son: (TS17, RNA in situ) PMID:12466854
- Mmp1a: (TS19, RT-PCR) PMID:12815621
- Gabpa: (TS17, RNA in situ) PMID:12466854
- Cbr3: (TS17, RNA in situ) PMID:12466854
- Adarb1: (TS17, RNA in situ) PMID:12466854
- Ap1s2 (adaptor-related protein complex 1, sigma 2 subunit): (TS23, RNA in situ) PMID:21267068
- Tfr2: (TS23, RNA in situ) PMID:21267068
- Prc1: (TS17, RNA in situ)
- Svopl: (TS17, RNA in situ)
- Ptp4a2: (TS17, RNA in situ)
- Mmp3: (TS19, RT-PCR) PMID:12815621
- Hgf (hepatocyte growth factor): (TS23, northern) PMID:12351166; (TS21, northern) PMID:12351166
- Col13a1: (TS17, RNA in situ)
- Pdgfa: (TS17, RNA in situ); (TS18, RT-PCR) PMID:15533830
- Ndufv3: (TS17, RNA in situ) PMID:12466854
- Pxdn: (TS17, RNA in situ) PMID:18848646
- Cdh6: (TS17, RNA in situ)
- Ets2: (TS17, RNA in situ) PMID:12466854
- Nphp1: (TS17, RNA in situ)
- Riok2: (TS17, RNA in situ)
- Kpna2: (TS17, RNA in situ)
- Tbx2: (TS20, RNA in situ) PMID:8853987
- Epha4: (TS17, RNA in situ)
- Clp1 (CLP1, cleavage and polyadenylation factor I subunit): (TS17, RNA in situ)
- Top2b: (TS17, RNA in situ)
- Hhip: (TS18, RT-PCR) PMID:15533830
- Hmgn1: (TS17, RNA in situ) PMID:12466854
- Hoxa10: (TS17, RNA in situ)
- Itga6: (TS20, RNA in situ) PMID:8573717
- Etv5 (ets variant 5): (TS15, RNA in situ) PMID:11578874
- Dazl: (TS24, RT-PCR) PMID:10951504; (TS19, RT-PCR) PMID:10951504
- H2bc4 (H2B clustered histone 4): (TS17, RNA in situ) PMID:12466854
- Wnt11: (TS17, RNA in situ) PMID:8951078
- Nfs1: (TS17, RNA in situ)
- Igdcc3: (TS17, RNA in situ)
- Col4a2: (TS17, RNA in situ)
- Hspa13: (TS17, RNA in situ) PMID:12466854
- Sparc: (TS17, RNA in situ)
- Zmiz1: (TS19, RNA in situ) PMID:19931425
- Gstm1: (TS23, RNA in situ) PMID:21267068; (TS21, RT-PCR) PMID:19098141
- Zfp623: (TS17, RNA in situ)
- Vps26c: (TS17, RNA in situ) PMID:12466854
- Wscd1: (TS23, RNA in situ) PMID:21267068
- Nr0b1: (TS18, RT-PCR) PMID:15533830; (TS19, RT-PCR) PMID:30067986; 2 more
- Nrip1: (TS17, RNA in situ) PMID:12466854
- Prickle1: (TS23, RNA in situ) PMID:21267068
- Lrfn4: (TS17, RNA in situ) PMID:18848646
- Dcdc2a: (TS23, RNA in situ) PMID:21267068
- Ripk4: (TS17, RNA in situ) PMID:12466854
- Adamts5: (TS17, RNA in situ)
- Ddx3x: (TS17, RT-PCR) PMID:16728723; (TS19, RT-PCR) PMID:16728723
- Setd4 (SET domain containing 4): (TS17, RNA in situ) PMID:12466854
- Fut4: (TS19, immunohistochemistry) PMID:6113181
- Hoxa6: (TS20, RNA in situ)
- Atrx: (TS18, RNA in situ) PMID:21672208; (TS19, RNA in situ) PMID:21672208
- Lpar4 (lysophosphatidic acid receptor 4): (TS17, RNA in situ) PMID:20713964
- Agtr2: (TS22, RNA in situ) PMID:7731139
- Fancg: (TS19, RT-PCR) PMID:10951504; (TS24, RT-PCR) PMID:10951504
- Meioc: (TS21, RT-PCR) PMID:26742488
- Sfrp2: (TS15, RNA in situ) PMID:9739103
- Scnn1b: (TS17, RNA in situ)
- Psd2: (TS17, RNA in situ)
- Resf1: (TS19, RNA in situ) PMID:15861396; (TS20, RNA in situ) PMID:15861396; 2 more
- Adam24: (TS17, RNA in situ)
- Scarb1: (TS18, RT-PCR) PMID:15533830
- Kirrel3 (kirre like nephrin family adhesion molecule 3): (TS15, RNA in situ) PMID:22205279; (TS17, RNA in situ) PMID:22205279
- Pde9a: (TS17, RNA in situ) PMID:12466854
- Slc6a20b: (TS17, RNA in situ)
- Morc3: (TS17, RNA in situ) PMID:12466854
- Hoxd10: (TS20, RNA in situ) PMID:2569970
- Etnk2 (ethanolamine kinase 2): (TS21, RT-PCR) PMID:18755794
- Lhx1 (LIM homeobox protein 1): (TS19, knock-in reporter) PMID:14695376; (TS21, RT-PCR) PMID:20956555; 12 more
- Cdh11: (TS17, RT-PCR) PMID:19998061; (TS20, RT-PCR) PMID:19998061; 2 more
- Pfkl: (TS17, RNA in situ) PMID:12466854
- Synpo: (TS17, RNA in situ)
- Pepd: (TS17, RNA in situ)
- Pdgfc: (TS24, immunohistochemistry) PMID:11744381; (TS23, immunohistochemistry) PMID:11744381
- Foxl2: (TS19, RT-PCR) PMID:21654186; (TS20, RT-PCR) PMID:28045957
- Ren1: (TS20, RT-PCR) PMID:19998061; (TS17, RT-PCR) PMID:19998061; 2 more
- Gstm5: (TS23, RNA in situ) PMID:21267068
- Chaf1b: (TS17, RNA in situ) PMID:12466854
- Prickle2: (TS17, RNA in situ)
- Dmrtc1a: (TS21, RT-PCR) PMID:16488114
- Ngfr: (TS18, RT-PCR) PMID:15533830
- Greb1: (TS17, RNA in situ)
- Tmem50b (transmembrane protein 50B): (TS17, RNA in situ) PMID:12466854
- Col2a1: (TS18, RT-PCR) PMID:15533830
- Crym: (TS17, RNA in situ)
- Axin2: (TS19, RT-PCR) PMID:21654186
- Lama5: (TS23, RNA in situ) PMID:21267068
- Jag1: (TS17, RNA in situ) PMID:9108364; (TS17, RNA in situ); 1 more
- Entpd5: (TS17, RNA in situ)
- Get1: (TS17, RNA in situ) PMID:12466854
- Donson: (TS17, RNA in situ) PMID:12466854
- Rcan1: (TS17, RNA in situ) PMID:12466854
- Trpm2: (TS17, RNA in situ) PMID:12466854
- Hoxa3: (TS20, RNA in situ); (TS20, RNA in situ) PMID:2904354
- Spint2: (TS23, RNA in situ) PMID:21267068; (TS20, RNA in situ) PMID:15339983; 1 more
- Heyl: (TS15, RNA in situ) PMID:11044625
- Cxcl12: (TS17, RNA in situ)
- Qki: (TS18, RT-PCR) PMID:15533830
- Adam19: (TS17, RNA in situ)
- Slx9: (TS17, RNA in situ) PMID:12466854
- Tgfbi: (TS17, RNA in situ)
- Grb7: (TS23, RNA in situ) PMID:21267068
- Max: (TS17, RNA in situ)
- Osr2: (TS22, RNA in situ) PMID:11520675; (TS15, RNA in situ) PMID:11520675; 3 more
- Ybey: (TS17, RNA in situ) PMID:12466854
- Meg3: (TS17, RNA in situ)
- Amh: (TS20, RT-PCR) PMID:22496664; (TS20, RT-PCR) PMID:10864470; 2 more
- Smad2: (TS21, RNA in situ) PMID:9566949; (TS20, immunohistochemistry) PMID:12799085
- Igfbp7: (TS20, RNA in situ) PMID:16844427
- Nr2f1: (TS20, RNA in situ) PMID:7708064
- Cstb: (TS17, RNA in situ) PMID:12466854
- Chodl (chondrolectin): (TS17, RNA in situ) PMID:12466854
- Ralb: (TS24, RNA in situ) PMID:11025226; (TS22, RNA in situ) PMID:11025226; 1 more
- Gapdh: (TS19, RT-PCR) PMID:19998061; (TS20, RT-PCR) PMID:19998061; 2 more
- Bsg: (TS19, RT-PCR) PMID:12815621
- Dtna: (TS18, RT-PCR) PMID:15533830; (TS20, immunohistochemistry) PMID:15261837
- Fancc: (TS19, RT-PCR) PMID:10951504; (TS24, RT-PCR) PMID:10951504
- Gata3: (TS17, RNA in situ); (TS16, RNA in situ) PMID:7956841; 2 more
- Sp5: (TS19, RT-PCR) PMID:21654186
- Npy: (TS17, RNA in situ)
- Cfap298: (TS17, RNA in situ) PMID:12466854
- Bmp7: (TS15, RNA in situ) PMID:19393343; (TS15, RNA in situ) PMID:10079236; 1 more
- Gstm2: (TS21, RT-PCR) PMID:19098141
- Clic6: (TS17, RT-PCR) PMID:19998061; (TS19, RT-PCR) PMID:19998061; 2 more
- Arl2bp: (TS17, RNA in situ)
- Prmt2: (TS17, RNA in situ) PMID:12466854
- Dll1: (TS21, knock-in reporter) PMID:10473134; (TS23, knock-in reporter) PMID:10473134
- Lca5: (TS17, RNA in situ) PMID:12466854
- Pofut2: (TS17, RNA in situ) PMID:12466854
- Spink1: (TS23, knock-in reporter) PMID:18386042
- Prl3d1: (TS17, RNA in situ)
